Gene set: 2-Methoxyestrone
Species: Homo sapiens
Database: Harmonizome dataset MW Enzyme Metabolite Associations
Description: A 17-oxo steroid that is estrone in which the hydrogen at position 2 is substituted by a methoxy group. (Chemical Entities of Biological Interest Ontology, CHEBI_1189)
Link: https://www.kegg.jp/entry/C05299
Set type: metabolite
Association: protein-metabolite associations from low-throughput or high-throughput metabolomics studies
Measurement: association by data aggregation

Genes (15):
- UGT2B17 (UDP glucuronosyltransferase family 2 member B17)
- UGT2A1 (UDP glucuronosyltransferase family 2 member A1 complex locus)
- UGT2B4 (UDP glucuronosyltransferase family 2 member B4)
- UGT2A2 (UDP glucuronosyltransferase family 2 member A2)
- UGT1A10 (UDP glucuronosyltransferase family 1 member A10)
- UGT1A8 (UDP glucuronosyltransferase family 1 member A8)
- UGT1A6 (UDP glucuronosyltransferase family 1 member A6)
- UGT2B7 (UDP glucuronosyltransferase family 2 member B7)
- UGT2B10 (UDP glucuronosyltransferase family 2 member B10)
- UGT1A4 (UDP glucuronosyltransferase family 1 member A4)
- UGT2B28 (UDP glucuronosyltransferase family 2 member B28)
- COMT (catechol-O-methyltransferase)
- UGT2B15 (UDP glucuronosyltransferase family 2 member B15)
- UGT1A9 (UDP glucuronosyltransferase family 1 member A9)
- UGT1A7 (UDP glucuronosyltransferase family 1 member A7)
